Rasa2
Mus musculus, miEAA, NPInter mature

microRNAs (19):
- mmu-miR-141-3p
- mmu-miR-455-3p
- mmu-miR-17-3p
- mmu-miR-467d-3p
- mmu-miR-20b-3p
- mmu-miR-1a-3p
- mmu-miR-20a-3p
- mmu-miR-101a-3p
- mmu-miR-3471
- mmu-miR-126a-5p
- mmu-miR-490-3p
- mmu-miR-206-3p
- mmu-miR-106b-3p
- mmu-miR-6383
- mmu-miR-467c-5p
- mmu-miR-6240
- mmu-miR-106a-5p
- mmu-miR-93-3p
- mmu-miR-200a-3p
